Organism: Homo sapiens
Source: miEAA, GO Annotations indirect mature

microRNAs (4):
- hsa-miR-361-5p
- hsa-miR-151a-3p
- hsa-miR-375-3p
- hsa-miR-30d-5p

microRNA set: mitochondrial ribosomal large subunit rRNA binding (GO:1990400)
